Organism: Homo sapiens
Source: Harmonizome dataset DepMap CRISPR Gene Dependency
Set type: cell line
Association: gene-cell line associations by sensitivity of cell line to gene knockdown
Measurement: relative cell proliferation

Genes (107):
GSR SLC35B4 POU3F4 ADPGK SMARCC2 DACH2 SPANXN3 ZNF711 MTM1 MAGEE2 SUCO LBR GARIN3 MYO3B GAL3ST1 HEPH DERL1 CFAP210 SCD5 TAPT1 ASB12 NFE2L2 LMNB1 CRACDL TENM4
CNEP1R1 B3GNT2 DNMT3B MAGEC3 GPR155 SLC33A1 SLC2A11 KDM4B B3GNT5 SATL1 PRPH OR2AP1 ARAP1 COL5A3 ZNF727 KIAA1586 MMP24 PELI3 FAM178B HDX PCSK1N YIPF5 MEPE MAP2K7 RAPGEF4
LEMD2 TMBIM6 MYO7A POF1B WNT1 JUN VSTM2L IL36A HOXD12 TRO BPIFA2 HOPX IBSP SUN5 IL12RB1 CNOT7 DOP1A OR10A3 ZAP70 OR13C2 OR51B4 CDH13 MKLN1 EGFR SNTA1
PARM1 CDX4 TPBG NMNAT3 TMEM150C HOXC8 CEP162 DEFB116 TET3 GDPD5 UGCG SACK1B SLC3A1 CRACD OOEP AQP5 SOCS3 RAB6B HDGFL2 PRDM8 PLAC8 PGLYRP3 P2RY6 REV1 PRPF40B
OR4B1 PAG1 HDAC5 RBL1 TIGD3 ARID5A ITK

Gene list: SKMES1
Link: https://depmap.org/portal/cell_line/ACH-000665
